Organism: Homo sapiens
Source: Comparative Toxicogenomics Database

Marker or mechanism genes (24):
- FASN (fatty acid synthase): PMID 26670611
- GAA (alpha glucosidase): PMID 11328962
- HSPB1 (heat shock protein family B (small) member 1): PMID 9527842
- HSPD1 (heat shock protein family D (Hsp60) member 1): PMID 9527842
- IDH2 (isocitrate dehydrogenase (NADP(+)) 2): PMID 27469509
- INS (insulin): PMID 8660453
- KAT8 (lysine acetyltransferase 8): PMID 27768893
- MYBPC3 (myosin binding protein C3): PMID 22076249, 23816408, 25566086, 27994558
- MYC (MYC proto-oncogene, bHLH transcription factor): PMID 22000973
- MYH6 (myosin heavy chain 6): PMID 15998695, 29741611
- MYH7 (myosin heavy chain 7): PMID 29686627, 29741611
- MYL2 (myosin light chain 2): PMID 9527842
- MYL4 (myosin light chain 4): PMID 9527842
- MYL7 (myosin light chain 7): PMID 9527842
- NDUFS1 (NADH:ubiquinone oxidoreductase core subunit S1): PMID 9527842
- NME1 (NME/NM23 nucleoside diphosphate kinase 1): PMID 9527842
- POMC (proopiomelanocortin): PMID 2536513, 2831920, 2853496, 8381257, 8928979
- RAF1 (Raf-1 proto-oncogene, serine/threonine kinase): PMID 17603482, 17603483
- REN2: PMID 27428043
- SCO2 (synthesis of cytochrome C oxidase 2): PMID 11027508, 14970747
- SLC9A1 (solute carrier family 9 member A1): PMID 19111554
- TBCA (tubulin folding cofactor A): PMID 9527842
- TNNT2 (troponin T2, cardiac type): PMID 19087273
- TP53 (tumor protein p53): PMID 22000973

Therapeutic target genes (2):
- RASSF1 (Ras association domain family member 1): PMID 19652091
- HEY2 (hes related family bHLH transcription factor with YRPW motif 2): PMID 20001863

Disease: Cardiomyopathy, Hypertrophic
Identifier: MESH:D002312
